GO term: pericardium morphogenesis
Species: Mus musculus
Database: Gene Ontology annotations
Description: The process in which the anatomical structure of the pericardium is generated and organized.
Identifier: GO:0003344
Parent terms: is a morphogenesis of an epithelial sheet; is a embryonic morphogenesis; part of pericardium development
Child terms with annotated genes: proepicardium cell migration involved in pericardium morphogenesis (1)
Aspect: biological process
Evidence codes: IGI genetic interaction; IMP mutant phenotype

Genes annotated directly (8):
- Tbx20 (T-box 20): involved in, IMP PMID:15901664
- Dll4 (delta like canonical Notch ligand 4): involved in, IMP PMID:15466159
- Bmp5 (bone morphogenetic protein 5): involved in, IGI with Bmp7 PMID:10079236
- Notch1 (notch 1): involved in, IMP PMID:14701881; IMP PMID:20890042; IMP PMID:21311046
- Sos1 (SOS Ras/Rac guanine nucleotide exchange factor 1): acts upstream of or within, IMP PMID:9030684
- Lrp6 (low density lipoprotein receptor-related protein 6): acts upstream of or within, IGI with Wnt5a PMID:19795512
- Wnt5a (WNT family member 5A): acts upstream of or within, IGI with Lrp6 PMID:19795512
- Bmp7 (bone morphogenetic protein 7): involved in, IGI with Bmp5 PMID:10079236

Further genes annotated to more specific terms (1):
- Flrt3 (fibronectin leucine rich transmembrane protein 3)
